influenza
Drosophila melanogaster, Alliance of Genome Resources disease annotations

A viral infectious disease that results in infection, located in respiratory tract, has material basis in Influenzavirus A (Alphainfluenzavirus), has material basis in Influenzavirus B (Betainfluenzavirus), or has material basis in Influenzavirus C (Gammainfluenzavirus), which are transmitted by droplet spread of oronasal secretions during coughing, sneezing, or talking from an infected person. It is a highly contagious disease that affects birds and mammals and has symptom chills, has symptom fever, has symptom sore throat, has symptom runny nose, has symptom muscle pains, has symptom severe headache, has symptom cough, and has symptom weakness.

Identifier: DOID:8469
Synonyms: flu; grippe; influenza with non-respiratory manifestation; influenza with other manifestations
Parent terms: is a respiratory system disease; is a Orthomyxoviridae Infections
Child terms with annotated genes: avian influenza (2)
Evidence codes: IEA electronic annotation

Associated genes (14):
- lectin-24A (lectin-24A): marker via orthology, IEA based on CD209 (Hsa)
- CG7768 (uncharacterized protein): implicated via orthology, IEA based on PPIA (Hsa)
- Tehao (tehao): marker via orthology, IEA based on TLR2 (Hsa)
- lectin-21Cb (lectin-21Cb): implicated via orthology, IEA based on Sftpd (Rno)
- Cyp1 (Cyclophilin 1): implicated via orthology, IEA based on PPIA (Hsa)
- CatB (Catalase B): implicated via orthology, IEA based on CAT (Hsa)
- CG14866 (uncharacterized protein): marker via orthology, IEA based on CD209 (Hsa)
- glob1 (globin 1): implicated via orthology, IEA based on HBB (Hsa)
- Toll-9 (Toll-9): marker via orthology, IEA based on TLR2 (Hsa)
- tfc (triforce): marker via orthology, IEA based on CD209 (Hsa)
- Cat (Catalase): implicated via orthology, IEA based on CAT (Hsa)
- lectin-46Cb (lectin-46Cb): marker via orthology, IEA based on CD209 (Hsa)
- Tl (Toll): marker via orthology, IEA based on TLR2 (Hsa)
- Duox (Dual oxidase): marker via orthology, IEA based on DUOX1 (Hsa)

Further genes annotated to more specific terms (2):
Acer, Ance-3
